Gene list: PMC7300082-41598 2020 66556 MOESM11 ESM.xlsx-Supplementary Table 10-KLF10 KLF10
Species: Homo sapiens
Database: Enrichr library Rummagene transcription factors
Study: PMC7300082
Set type: gene sets mined from supplementary tables of open-access papers
Resource: https://rummagene.com/

Genes (40):
- PFKP (phosphofructokinase, platelet)
- ETFDH (electron transfer flavoprotein dehydrogenase)
- OR1D4 (olfactory receptor family 1 subfamily D member 4)
- RGS16 (regulator of G protein signaling 16)
- ALCAM (activated leukocyte cell adhesion molecule)
- MTARC2 (mitochondrial amidoxime reducing component 2)
- SERTAD3 (SERTA domain containing 3)
- PRKCG (protein kinase C gamma)
- PRKCA (protein kinase C alpha)
- SDHA (succinate dehydrogenase complex flavoprotein subunit A)
- TOB1 (transducer of ERBB2, 1)
- SLC11A2 (solute carrier family 11 member 2)
- AURKA (aurora kinase A)
- ATP2B1 (ATPase plasma membrane Ca2+ transporting 1)
- EMP1 (epithelial membrane protein 1)
- CYB5A (cytochrome b5 type A)
- OR1D5 (olfactory receptor family 1 subfamily D member 5)
- ACOX2 (acyl-CoA oxidase 2)
- PLOD3 (procollagen-lysine,2-oxoglutarate 5-dioxygenase 3)
- SMC6 (structural maintenance of chromosomes 6)
- ACTRT1 (actin related protein T1)
- HSPA4 (heat shock protein family A (Hsp70) member 4)
- OR2A1 (olfactory receptor family 2 subfamily A member 1)
- CASP9 (caspase 9)
- REV3L (REV3 like, DNA directed polymerase zeta catalytic subunit)
- IP6K1 (inositol hexakisphosphate kinase 1)
- ADGRG4 (adhesion G protein-coupled receptor G4)
- CD274 (CD274 molecule)
- OR2A42 (olfactory receptor family 2 subfamily A member 42)
- FBXO41 (F-box protein 41)
- PKIA (cAMP-dependent protein kinase inhibitor alpha)
- OR1D2 (olfactory receptor family 1 subfamily D member 2)
- VDAC1 (voltage dependent anion channel 1)
- KCNE2 (potassium voltage-gated channel subfamily E regulatory subunit 2)
- IFITM3 (interferon induced transmembrane protein 3)
- NTRK3 (neurotrophic receptor tyrosine kinase 3)
- UPF1 (UPF1 RNA helicase and ATPase)
- IGF1R (insulin like growth factor 1 receptor)
- GYS2 (glycogen synthase 2)
- IFITM1 (interferon induced transmembrane protein 1)
